Organism: Candida albicans SC5314
Source: Gene Ontology annotations
Aspect: molecular function
Evidence codes: ISS sequence or structural similarity

Genes annotated directly (16):
- DAL5 (allantoate permease): enables, ISS PMID:19055746
- SEO1 (putative permease): enables, ISS PMID:19055746
- DAL9 (Dal9p): enables, ISS PMID:19055746
- CAALFM_C704160WA (uncharacterized protein): enables, ISS PMID:19055746
- DAL7 (Dal7p): enables, ISS PMID:19055746
- CAALFM_CR01220WA (uncharacterized protein): enables, ISS PMID:19055746
- CAALFM_C701990CA (uncharacterized protein): enables, ISS PMID:19055746
- DAL52 (Dal52p): enables, ISS PMID:19055746
- VHT1: enables, ISS PMID:19055746
- CAALFM_CR06790CA (uncharacterized protein): enables, ISS PMID:19055746
- CAALFM_CR10770WA (uncharacterized protein): enables, ISS PMID:19055746
- CAALFM_C702000CA (uncharacterized protein): enables, ISS PMID:19055746
- CAALFM_C404230WA (uncharacterized protein): enables, ISS PMID:19055746
- CAALFM_C602650CA (uncharacterized protein): enables, ISS PMID:19055746
- DAL8 (Dal8p): enables, ISS PMID:19055746
- TNA1 (Tna1p): enables, ISS PMID:19055746

Further genes annotated to more specific terms (1):
- CAALFM_C306710WA (uncharacterized protein)

GO term: monoatomic anion:monoatomic cation symporter activity
Enables the transfer of a solute or solutes from one side of a membrane to the other according to the reaction: anion(out) + cation(out) = anion(in) + cation(in).
Identifier: GO:0015296
Parent terms: is a monoatomic anion transmembrane transporter activity; is a solute:monoatomic cation symporter activity
Child terms with annotated genes: chloride:monoatomic cation symporter activity (1)
